# Ammecr1

Organism: Mus musculus
Source: miEAA, NPInter mature

microRNAs (14):
- mmu-miR-195b
- mmu-miR-322-3p
- mmu-miR-15a-3p
- mmu-miR-16-1-3p
- mmu-miR-1907
- mmu-miR-6342
- mmu-miR-6353
- mmu-miR-107-3p
- mmu-miR-195a-5p
- mmu-miR-9-3p
- mmu-miR-15b-3p
- mmu-miR-103-3p
- mmu-miR-6419
- mmu-miR-497a-5p
